EN2 (engrailed homeobox 2)
Homo sapiens, ChEA3 tissue library, retina

Content: genes co-expressed with the factor in samples of this tissue

Co-expressed genes (300):
MAGEA6, RP3-406C18.1, HOXA10-HOXA9, RP11-736N17.9, MRPS35P3, MTND3P1, SLC12A3, FZD10, HOXA10, AKAP8P1, HOXC11, ALPP, RP11-313M3.1, PASD1, MAGEB6, PRSS21, RP11-748H22.1, MISP, RP11-775A1.2, PAGE1, RP11-470B22.1, TLX3, RAP2CP1, S100P, C11orf86,
ENPP7, ALPI, CT83, HOXA11, PSCA, MAGEB2, PCSK9, MAGEA3, HOXA13, ALPG, AC092570.1, AC087762.1, BST2, KCNK15, GDA, FOXN1, CPS1, RP11-599B13.9, RP11-144G6.13, IGHV1OR15-4, RP11-361C13.1, SSU72L4, CTC-295J13.3, SPINK6, CH17-38B12.4,
RPS24P17, RPL18P13, EPPK1, CH507-9B2.2, SSU72P6, CCN5, ASS1P1, OSBPL5, ABCC2, POU2AF2, ART1, PRR23A, PTGES, AC016577.1, H2AC19, DUSP9, MSLNL, LGALS9B, TINCR, TPT1P12, RP1-4G17.5, RP11-666O2.4, LY6K, PDE1A, TESC,
HOXC10, SLC25A24P1, RP11-460N20.3, TNFSF9, HOXC13, EVPLL, PKP3, GLP2R, RP11-589M2.1, RP11-471M2.4, H2AJ, AL022344.2, PTMAP4, CALHM3, DNMT3L, RNY4P13, AC009133.22, EPGN, RRM1, MCRIP2P1, H3C15, H3C14, PNKDP1, CLDN7, SNX18P2,
EIF1P4, MAGEA9, RP1-85D24.1, AC006130.4, PZP, MAGEB17, CTD-2138O14.1, NPY4R2, S100A4, TMEM238, CFD, MSLN, RP11-762N20.1, MYZAP, PMM2P1, NPY4R, AVPI1, H3C13, H4C9, TFRC, ECEL1P3, CTB-159G17.4, OOSP1P1, MFSD12, RP11-350O14.18,
RP11-263F14.3, ZFHX3, TBX1, RP11-810P12.1, STUM, SRMS, RHOV, FGL1, NKX2-3, SOX17, GJB3, MYPN, NXPE2, SAPCD2P3, SLC7A5P2, CTD-2139B15.1, C19orf33, HOXC5, TEKTIP1, IMPA2, IGFL1P1, RNF223, HPDL, ATP5MC1P6, PRAC2,
SNRPCP5, ESRP2, CBY3, DNPH1, ANXA8, H3C4, FNDC3CP, WBP1LP12, HOXA6, CD70, CD24P2, RNF182, RP11-864G5.8, H3C10, HMX3, GAL, RP1-142F18.2, RP11-718M20.5, MBNL3, BRINP3, AC007326.1, RPS2P25, PRTN3, SPINK13, OAS1,
TMPRSS3, STAT5A, H2AC12, MAGEA12, ALOX12B, SLC43A3, RP1-169K13.3, RP11-448K10.1, GCHFR, PITX1, ECEL1P1, SACK1A, SERPINB5, RHOG, CYCSP41, CAPG, FOXD3, SIK1, RP11-726G23.2, SFTPC, AGFG2, RP5-996D20.3, OR51R1P, RP3-363L9.1, CTD-2015B23.2,
CDA, OXCT1, SLC27A2, H4C14, SEC14L4, RP1-27C22.1, AC010184.1, H1-1, H4C11, NDRG1, H3C9P, PGAP2, RP11-495P10.4, RP13-766D20.1, ZNF831, GCOM1, CTD-2509G16.1, LENG9, CTD-3222D19.2, ZBTB45P2, GKN2, RP11-155N3.4, HMGN1P16, LAMC3, PDHA1,
RP11-712L6.8, FRAT2, VTI1BP4, KAZALD1, PROC, PRR25, SBK3, BRIX1, BAG1, RP11-354B3.1, HOXB7, SSTR1, BIK, RNF225, ASS1, ANKRD60, PLAAT2, H4C16, H2BC12, CDYL2, CTC-429P9.4, SAMD9, H2BC15, SVEP1, PRDM15,
UBE2DNL, NDUFC2, CRLF2, ALPK2, AVPR2, MT4, ANXA2R, RP11-573D15.1, PDCD6, KRT16P1, RP11-348A7.1, RP11-433C9.3, FOXL2, CARD10, RP11-495P10.9, SEPHS2P1, OTULINL, RP11-259G18.1, GATA2, H2AC13, H3C8, ZYG11A, IGHE, GPATCH4, RP5-862P8.2,
RPS26P5, EBP, H2BC7, THOC3, MYC, BUD23, SMOC1, RP11-286B5.1, OR2S2, TRIM68, H2AC15, PRPS2, CXorf51A, RP11-145E5.5, COL4A6, HNRNPA1P33, SYT12, IL18, DUSP5P1, AL022578.1, H2AC7, HRCT1, KCNK1, NPR1, MRM3
